Organism: Homo sapiens
Source: RegNetwork

Targets (1):
- TCF3 (transcription factor 3)

Regulator: FIGLA (folliculogenesis specific bHLH transcription factor)
